Organism: Saccharomyces cerevisiae S288C
Source: Alliance of Genome Resources disease annotations
Evidence codes: IEA electronic annotation

Associated genes (2):
- RAS1 (Ras family GTPase RAS1): implicated via orthology, IEA based on Ras85D (Dme)
- RAS2 (Ras family GTPase RAS2): implicated via orthology, IEA based on Ras85D (Dme)

Disease: Noonan syndrome 3
A Noonan syndrome that has material basis in heterozygous mutation in the KRAS gene.
Identifier: DOID:0060581
Synonyms: NS3
Parent terms: is a autosomal dominant disease; is a Noonan syndrome
